# hormone-mediated signaling pathway

Organism: Caenorhabditis elegans
Source: Gene Ontology annotations
Aspect: biological process
Evidence codes: IBA biological aspect of ancestor; ISS sequence or structural similarity

The series of molecular signals mediated by the detection of a hormone.

Genes annotated directly (1):
- paqr-1 (Adiponectin receptor protein 1;Progestin and adipoQ receptor-like protein 1): involved in, ISS

Genes annotated directly: involved in, IBA (9):
- fshr-1 (G-protein coupled receptors family 1 profile domain-containing protein)
- nhr-2 (Nuclear hormone receptor family member nhr-2)
- nhr-25 (Nuclear hormone receptor family member nhr-25)
- nhr-258 (Nuclear Hormone Receptor family)
- nhr-3 (Nuclear hormone receptor family member nhr-3)
- nhr-38 (Nuclear receptor domain-containing protein)
- nhr-7 (Nuclear hormone receptor family member nhr-7)
- nhr-85 (Nuclear hormone receptor family member nhr-85)
- sex-1 (Steroid hormone receptor family member cnr14)

Further genes annotated to more specific terms (3):
- nhr-64 (Nuclear hormone receptor family member nhr-64)
- paqr-2 (Adiponectin receptor protein)
- T26E3.4 (RWD domain-containing protein)

Identifier: GO:0009755
Synonyms: hormone mediated signalling
Parent terms: is a signal transduction; part of cellular response to hormone stimulus
Child terms with annotated genes: adiponectin-activated signaling pathway (2); steroid hormone receptor signaling pathway (2)
